Factor: ELF4 (E74 like ETS transcription factor 4) (part 1 of 3)
Species: Homo sapiens
Database: GTRD 20.06
Method: at least one ChIP-seq meta-cluster of the factor in the promoter, -1000 to +100 bp from the transcription start site

Bound genes (7184):
TPRA1, FOXP1, AC009133.4, NCOA6, BTBD1, SEC11C, ARMC6, GRWD1, LTV1, ALKBH4, NR3C2, CDC42SE1, CUL3, NID2, CPTP, FBXO38, TPRKB, H2BC11, TRIM6-TRIM34, ENSG00000255292, ENSG00000254067, WHR1, FHIT, ZNF564, PRPF6,
AL139288.1, RCN3, HEATR5B, ISG20L2, SFXN5, LYSMD3, GAS2, STK35, LOC100422633, INO80E, FAM90A1, HIRIP3, AP001269.4, USP16, C11orf58, ENSG00000258325, SPRED1, VAMP2, ZMYND12, SNHG3, STRADB, RAB3D, DCTN6-DT, RNF224, U2AF2,
MAGED1, GPBP1, LOC124902453, BBC3, CSMD1, PNPO, CYCS, LMNA, GTF2B, ACTR2, ENSG00000282995, ENSG00000223734, FIRRM, HS1BP3, L3HYPDH, CEP152, IMPA1, ENSG00000282988, XRCC5, RNF13, XPO5, TBC1D19, KLHL24, SUGT1, PUS1,
ENSG00000120709, LOC124904695, ZNF587B, ZNF180, AKTIP, LEF1, GPR108, NDUFB5, COPZ1, RPL21, MRM1, MAP1LC3B, CRYZ, LINC03100, SMIM19, CHCHD3, TCP11L2, THEM4, AC073896.4, AC135782.3, RPSA, NTAQ1, ENSG00000225760, RTL8C, ENSG00000278962,
ANKS1A, ENSG00000182621, ENSG00000245322, AC011468.5, RRP7A, FTSJ3, ISG15, VPS33B-DT, DNAJC8, OSBPL11, ERVE-5, ENSG00000206828, KLHL18, PRDX1, EVI5L, RNASEH1-DT, RBSN, STXBP3, TCAM1P, POLR2F, MICOS10, TRGV5, C14orf119, PRPSAP1, APOBEC3D,
VEGFA, GRPEL1, LINC01970, PARK7, SOX6, WEE2-AS1, CHD9NB, AC135178.4, NDUFA5, ARHGEF7, CLASP1, NAA38, RPS7, MCPH1, TMEM182, MGAT1, BCL2L2, AL158152.2, FBXL5, MTOR, NFYA, ENSG00000279884, ENSG00000235354, H2AC6, ANKRD11,
NDUFAF1, ENSG00000223745, E2F4, ENSG00000259522, CFAP52, ENSG00000196295, ZNF143, PRPF18, AGPAT4, ANKHD1-DT, DNAJC12, CTSD, PDHX, ENSG00000180071, SFSWAP, RNVU1-15, USO1, NUP50, MSH4, MRPS11, SLC49A4, CDK20, LINC01132, F11R, SNORD12C,
BRME1, TBP, TRAPPC3, ALMS1, LOC100130357, TRIM39, ENSG00000275674, DPH6-DT, HSPA13, AMD1, RAD51AP1, NTPCR, THADA, KCTD16, MPZL3, RIPK2, ZNF431, REXO4, STAC3, ENSG00000272104, MTF1, ENSG00000267261, MRPL17, PEX39, METTL27,
SEC11A, ACTR1A, SRPRA, VPS35L, ENSG00000237945, SCG3, ENSG00000273106, ELAC1, C6orf52, LRRC8B, ENSG00000220204, C19orf84, SLC1A5, MIA3, AMN1-AS1, ENSG00000270604, ATP2B4, SETD5, IL5RA, GOLPH3L, PGS1, MIR548AX, AC090826.2, MSH3, SESN2,
ZNF653, INTS3, RPL7P3, LINC01254, SUPT7L, ENSG00000267385, ALKBH1, PDS5B, ZNF785, EEF1A1, GMPPA, CHORDC1, LCDR, SERBP1, SS18, MIR4441, ZNF747-DT, CREBL2, PGAP4, TMEM102, UBLCP1, AL139099.4, RNU6-169P, ADAM10, VTI1A,
EIF3G, CNTROB, CLDN7, ANGPTL4, RBM34, ENSG00000263020, TNFRSF1A, AC006547.2, LINC02372, RCC1, B3GALT1-AS1, ST20, GTF2H4, RPL27, GFOD2, LOC100288637, LOC105373496, MPHOSPH9, ENSG00000271414, STX16-NPEPL1, KCTD5, MAPKAP1, AL158832.1, CEP295, CFAP96,
OARD1, RPS6KC1, UTP15, DNAJB11, EPN1, BRWD1, CPSF1, FIZ1, ACAP3, DNAJC9-AS1, ZKSCAN1, MRPL52, POLR2J4, AL109945.1, ATG101, RND3, HECTD1, NHP2, ENSG00000214439, XRRA1, SMAP2, AC093249.2, TDRD3, ENSG00000228043, GRK4,
LSM5, NFKBID, DIABLO, SF3B4, DDX18, TIAL1, TNFAIP1, LBH, METAP1, ZNF284, NIPSNAP1, LIN28B-AS1, COP1, TOMM5, INIP, RNASEH2C, TFG, CLBA1, PWWP2A, CORO1C, MIR3928, MORF4L2, EXOG, ENSG00000274922, ENSG00000258674,
VPS45, ARRDC1-AS1, LAMTOR3, DSCR8, NUFIP2, WDR47, SLC13A3, ENSG00000271888, WARS2-AS1, B9D1, MRTFA, ZNF761, ANKLE2, TMEM115, ENSG00000235214, CHM, RBM19, WASHC3, ZMPSTE24, ZNF841, AC068473.5, USP30, ERP29, JKAMP, PRR3,
C10orf143, APEX2, MTFR1, CPSF3, PPHLN1, DET1, LLPH, YIPF3, ERCC3, SELENOW, H4C8, LINC00540, FBXO5, CHD8, FEM1B, MOSPD1, ZNF680, OPA3, BICD2, ZNF335, RTTN, AMBRA1, MIR4734, CTDSPL2, NR6A1,
PPIL3, ZNF425, ELOVL1, GPX1, SGO1, ENSG00000236617, ENSG00000223768, SCRN3, MFAP3, AJUBA, PANK1, TMA7, ATF7, MYLIP, ENSG00000254678, NAIF1, C10orf95-AS1, CREBRF, ENSG00000225506, GALNT7, MFN1, C11orf98, TCIRG1, MAK16, TMEM198,
SELENOT, AL392046.1, KTI12, TMEM143, TOP2A, ACBD5, DCLRE1C, BRSK1, HP1BP3, SNRPA1, CEP128, KCTD3, SMS, IMP4, RER1, ENSG00000224505, GSE1, ENSG00000272801, PFKM, IFT56, S100PBP, CCM2, OSBPL7, FCHO1, ARL15,
ENSG00000213355, BCAS2, ENSG00000262879, AC137630.3, MFSD11, LYAR, MTLN, APBB3, NFX1, TMEM147-AS1, GSK3A, FUZ, ABCF2, SDE2, AL512604.3, KANTR, DCP1A, ADGRG3, CD46, FPGS, TXNL1, NUP88, USE1, MIR1244-2, KIFC1,
AC005779.2, FAM117A, ZNF600, SORD2P, RBM8A, TMEM160, ADAM15, NCAPD3, HEXIM1, ARMH3, SNORA70, ZNF701, GALNT4, GSPT1, TRIM35, TENT2, PICK1, PHB2, RUVBL1, ZNF184, ENSG00000249494, PTPN11, RBBP4, ZNF236, AIRIM,
DDX28, PCSK6-AS1, ENSG00000245904, INTS2, AC128709.1, HEXA-AS1, IKZF4, MIR320A, TRIP4, UHRF2, TLR6, TAFAZZIN, MYO19, ENSG00000258620, CALML4, AC007029.1, ZNF581, NNMT, CAND1, DHX36, EFCAB6, AC008825.1, LRRC46, ZNF83, TOB1,
ENSG00000267173, AC010319.3, CENPX, CCDC9, OPA1, TM9SF4, ZSWIM9, ZNF257, ZNF350, FBXO31, MIF, DPY19L3, RNPC3-DT, MRPL41, HNRNPD, SLC25A44, SCOC, PAX9, RPGR, C11orf52, MTNAP1, ATP6V0D1-DT, ENSG00000221990, MDH2, RPL4,
MORC3, SF3B2, CSAG1, ENSG00000226212, FAM219A, HOMER2, CENPC, ZNF543, SETD1A, RCE1, CALM1, PRRG2, ZNF546, KIF13B, GRPEL2, RASSF3, LBHD1, FBXW11, LOC124900339, GTF2H3, IPO7, ZNF687-AS1, AC024651.2, MRRF, PMS2P4,
PSCA, ZNF410, B3GNT8, EIF3B, CCDC90B, SNAPIN, CCNI, MEX3A, LINC02476, GGPS1, IFIH1, COX11, IER5, EEF1E1, GTPBP4, ENSG00000279423, ENSG00000272888, TAF5, RABGEF1, STX18-AS1, ENSG00000197744, ENSG00000152926, ITCH, LYPLA2, HSD17B1-AS1,
MAX, FOXL2NB, ENSG00000269145, SH3BP5L, ENSG00000253603, SLC35A2, CDCA8, ZNF805, DHX34, FUCA1, ZNF778, ELF2, NINJ2, SMARCD2, AQP7, FBH1, B3GALT6, ZNF322, USP32, SLC35F5, MRPL53, NEK8, TRAPPC12, AL672277.1, GOT1,
EHMT2, ZNF529, ENSG00000251209, MRPL35, UBXN8, MSANTD4, NBR2, HCG27, HNRNPL, H2BC12, SRP72, MYD88, ENSG00000242073, STIL, DYNC2I2, THUMPD3-AS1, COG7, LINC01572, CCZ1B, TNRC18, AP1M1, PIEZO1-AS1, COL20A1, YAE1, ATG16L1,
ENSG00000230091, KRT18, MICB, ARRB1, USP36, ZNF33B, MRPL18, SPRYD3, U2SURP, AC008403.3, HMGB1, GTPBP8, ZNF576, GALT, COQ9, AAMP, NSUN2, IPPK, ELF1, ZBTB34, TAF1, ZNF628, SURF6, HDAC4, TOMM7,
IFT70B, AP004609.3, NFATC2IP, CNBP, TJP3, RNF34, ENSG00000277112, UBC, KBTBD4, ZNF23, SLC39A7, SLC25A40, AC005944.1, FBXL6, TMEM14B, ZNF398, ENSG00000260735, CCDC163, ZNF668, IFI27L1, EIF3E, TXNL4A, ENSG00000100101, TMEM60, ASXL1,
MKRN3, ACER3, ALDOA, CFAP20, AC091271.1, ENSG00000276058, PMS2CL, NAPEPLD, VAMP7, APOL1, CEP55, TTC17, FNTB, ZNF407, RFT1, FTSJ1, DBI, SETDB1, GGCX, MACROD1, FMO5, ZNF224, GATAD2B, ENSG00000257488, ENSG00000260537,
LDLR, RRP15, WNT3, CWF19L2, CALR, TRMT10C, PTPA, UFC1, ODAD3, CNOT4, MIR4650-2, SLC38A9, MFAP1, C9orf85, VPS39, LDHD, ZDHHC12, UBR2, ZBTB45, BRPF1, FUS, SFPQ, TMEM161B-DT, KIF2A, ENSG00000273674,
HEXIM2, CCDC124, SIRT7, ORMDL2, MED6, MIR638, TCF12, FBXO7, DNAJC2, VIPAS39, TRIM68, ARPC4-TTLL3, USP11, RB1CC1, HSD17B8, VPS13B-DT, CSNK1G3, SESN1, ECHDC1, TRPC2, ENSG00000235944, DCK, IDH3G, KCNIP2-AS1, ZNF658,
SDCCAG8, MVB12A, ARL16, PABIR2, CCND3, FAM91A1, ZNF354B, TMEM62, ENSG00000258125, SH3BGRL2, AL357078.1, ANXA2R, UTP25, NOP14, RHD, UBE3D, ROCK1, JMJD6, LACTB, SCARNA16, RPS12, SH2D2A, LEPR, CD226, TFPT,
CHMP1B, OLA1, EZR, C2CD5, ANKRD13D, CTNS, AP1S2, ANKS3, AC133550.3, DOK2, SECISBP2, RNVU1-2, ITPR3, LOC127814295, PSMC4, ZBTB17, ENSG00000232508, CRNKL1, ENSG00000223653, TRIM6, CNIH4, AP3D1, ENSG00000166848, ZNF614, TNRC6C,
AL133372.2, ZNF670, ODC1, CHRNB1, ENSG00000272617, AC005618.1, ZBED8, UBALD1, KIF27, SNX10, IK, DCUN1D3, ENSG00000248693, ZNF890P, ZNF331, SUGCT, LOC105369908, LOC124902108, EXOSC5, MIR548H2, BRMS1, THTPA, PGM3, STX12, SH2D3A,
AC012615.1, STX4, AD000671.3, TARS2, MRPL51, SRF, MED7, CYB561A3, ITGB4, AL033528.2, NDC80, TMEM268, ENSG00000258924, SYNCRIP, ZNF470-DT, ENSG00000272162, DCAF15, TTC9C, SNX4, SLX9, ENSG00000255835, MIR3153, ALKBH8, ENSG00000283390, XPOT,
AZGP1, ZNF596, AHCY, LCMT1-AS1, ENSG00000224311, SCAMP1, SRFBP1, RPS13, LPO, ENSG00000244879, FBXL12, ARPC4, FTH1P2, LIX1L-AS1, AC068205.2, AIG1, LINC01234, FBXO36, PGRMC1, FCHSD1, AL354919.1, SELENOH, PTGES3, LINC02961, TMEM198B,
C5orf63, TOPBP1, CLIC2, AC012615.5, MRPL50, SLC25A46, CASP7, LINC00898, EIF2AK3-DT, CUEDC2, AC008655.2, ATG4C, TLCD1, COA1, C2orf92, LMBRD1, ARRDC3-AS1, AC132872.1, RPL23AP5, AC004832.4, LINC01602, SLC41A3, RFWD3, PAFAH2, TMEM156,
NGRN, COPS3, ARIH2, MIMS1, STK10, ELOVL6, KIF3B, ENSG00000261886, TOP3B, ZNF45, YJU2, ZNF226, EIF6, RNVU1-14, CDK19, SUCLG1, SPATA24, RANBP6, PSMB10, ZSCAN5A, EXOC1, ENSG00000267827, BAG6, SPRING1, HROB,
PCYT1A, ENSG00000280367, FKBP14, C1RL, ATPAF2, UCP2, GARRE1, TRMT44, CNDP2, ARL1, CTTNBP2, ZKSCAN2, KMT2E, SLC30A6, MRPL33, EFNA3, IPO13, SNRNP27, SLC67A2, SEPTIN7-DT, TMEM147, C19orf48P, IL23A, UBE4A, CALCOCO1,
NEURL2, CT45A1, IPO5, GOLGA1, MCFD2, PPFIA3, TTPAL, MORC2, ITGA2B, RPS19, CLN8, GTF3C5, CBLL1, SIAE, GUSB, SLC52A3, GPKOW, MT-TP, EIF2S3, VPS26C, VGLL4, HLA-E, MDP1, ENSG00000273299, ENSG00000255339,
EIF3I, TSR2, EZH2, AL121929.2, ODAD1, PDCL3, CIAO2A, BPGM, EPC1, SMARCC2, FBXO33, RND2, NXT1, CLINT1, CCDC71, AL450468.2, LINC00656, STXBP4, TM7SF2, ZNF25, HSPH1, PUS7L, TLN1, ENSG00000226536, CPNE1,
HMGN1P32, H4C2, YIPF1, ANKRD13A, HERC3, FRG1JP, MTBP, PTMS, ENSG00000231397, SCARNA13, ENSG00000236008, PNKD, TEAD3, MED28, ZSCAN22, PIGO-AS1, MAD2L1BP, C1orf167, VMA12, DDX42, PSMC2, AC002470.1, POGZ, PAXBP1, KRT8,
ARSK, LNP1, MAGOH-DT, UTP20, ZNF593, ENSG00000268173, AP001178.1, ENSG00000261459, FSCN1, ENSG00000258457, SLFN5, MED31, ZNF695, OTUB1, RARA, STMN3, LCORL, TNPO2, TUBA1B, CARD8, LEMD1, FGF7, KHNYN, ZBED6, RCC2,
ENSG00000275198, FAM193B, MUTYH, TIMM13, TMC4, LACTB2, SLC30A9, GLYCTK, PRKCE, CPAP, CNST, ADD1, MIS12, RBM6, FAM135A, H2AC7, TBC1D5, AC004803.1, ANKFY1, HARBI1, TSLIG2, NOSTRIN, MRPL43, MIDN, PEX7,
CWC25, DNAJC25-GNG10, EHBP1L1, ZNF774, MEPCE, CEBPZOS, ZNF337, C19orf44, AL392086.1, TOR1B, ENSG00000236021, MTRF1, GRM1, TOMM22, ENSG00000279430, MTO1, YKT6, PPP2R2C, TRMT13, AMN1, NFE4, SRCAP-AS1, EDEM1, WDFY3-AS2, ENSG00000278077,
UBOX5, HDLBP, INO80C, RARS1, DAPK3, ENSG00000230400, NRDE2, SNHG1, AC022509.4, COQ10B, ERAP1, COG2, ENSG00000215237, PIGBOS1, EIF3D, CREB3, NEK11, ENSG00000268266, CMTR2, H3-3B, METTL6, TUBB4B, POLK, PPRC1, CDC14B,
ENSG00000255517, BBIP1, OVCA2, ZNF12, HSD17B11, CHD1, GLUD1P3, TAF3, RBM5, MAPKAPK3, ZNF764, RWDD2A, SP1, HCG18, AIDA, MTHFR, NIF3L1, SACK1H, ZNF525, SMC4, RETSAT, NUP153, KRABD5, CAMKMT, RPGRIP1L,
F8, CLN5, PPP1R15A, TFAM, PTCD3, ENSG00000278952, RAD52, SLC25A32, DPEP2, RPL23, DNTTIP2, ENSG00000263212, PLEKHG2, ZSCAN20, EYA3, AATF, NSRP1, NMT1, PIGB, WASHC2C, ENSG00000275294, SCO1, RNPEPL1, POLR2J3-UPK3BL2, KMT2C,
AC103702.1, TSEN54, M6PR, UQCRB, PLEKHA4, AC092279.1, MED11, EXTL2, PURG, NASP, PUS10, ZNF689, ATR, PLK1, ITM2A, EIF3F, TPP2, LINC01756, TUBAL3, PRSS21, MIR142HG, NEPRO-AS1, YIPF2, ATN1, ECT2,
TMEM30A-DT, ZBTB47, NSUN6, GNG5, CLUHP3, LRRC45, AGGF1, C2CD3, RPS24, FLCN, PEX2, MRPL36, DRAM2, DARS1-AS1, PURA, HSPB9, YWHAB, G3BP2, ZBTB49, SRP19, ENTPD1-AS1, BRAP, SNHG29, NLRP11, CSRNP2,
ASF1B, ENSG00000223473, HGS, ATRAID, POGLUT2, LINC02864, SEPTIN7P13, NCOA2, ENSG00000248925, CAST, PHKA2, RPIA, AC103591.3, ZNF26, ENSG00000233483, SF1, INPP5B, CSTF2, LZTS2, ENSG00000272273, LINC02453, BAG4, KATNIP, CENPP, HAUS6,
ZNF92, PABIR1, EML2, GPANK1, F11-AS1, GNL1, LNX1, PRR13, KMT5A, RLIG1, ENSG00000226314, ENSG00000231770, NXT2, SRGAP3, POLR2E, ZNF230, ENSG00000223799, SNHG5, EMC3, AC090023.2, RPL39, ZNF18, ENSG00000257489, SHLD1, RNA5SP21,
IDH3B, RNU6-315P, ZRANB2, ZC3H11A, ZNF697, ZNF565, TFB2M, SLFN12L, TBC1D31, SDHAF2, ZNF528, ZNF655, TFPI, IWS1, SERINC1, COX17, ATG4A, L3MBTL2, ING3, RPL31, ENSG00000230310, DDX11, SNAP47, WNK1, BORA,
FER, TBC1D15, MRPS25, GATAD2A, DICER1, TMEM161B, MIR4422HG, SYT3, TMEM50A, WASHC5, MRTO4, ZNF691-DT, DNAJC14, FRS2, SLC38A6, NIPBL, ABCB7, RHBDF1, LINC03009, MYCBP, ENSG00000250222, ELP2, AL691403.2, SH3BGRL3, TSKU-AS1,
ZNF271P, EXOC7, PLPP6, ZNF818P, RMP64, KPNA4, ALG14, GTF2A1-AS1, ZUP1, AL645608.1, SMCR8, ALG1, TIMM22, SLTM, AP000769.2, TRAPPC6A, RPS9, KICS2, NUP210, WDR70, ENSG00000283577, ZNF25-DT, CLPTM1, MIR4536-1, ENSG00000245694,
ASH1L, DUSP12, GLYATL1-AS1, CHERP, DDX55, CHCHD4, ZFP36, CIAPIN1, DHX29, ZNF268, CYBC1, TLE6, RPS27, TBC1D8-AS1, ENSG00000279673, PIGC, RALBP1, TRIM44, MORN2, ENSG00000276185, MGRN1, KMO, SYF2, ACTR8, ENSG00000279988,
CCAR2, TMEM109-DT, NOL7, RBM26-AS1, ENSG00000224032, UBE2V2, RPL22, NCAPH2, DYNLT2B, ZBTB35, LOC105370532, GORASP2, RNFT2, STARD7, AHI1-DT, GTF3C2-AS2, ARK2N, PPP1R21, C1orf52, ENSG00000233203, ENSG00000270607, CCL2, SNRNP35, LRP4-AS1, ARF4,
JOSD2, NMRAL1, RO60, AC006238.1, POFUT1, QSER1, NDUFA9, SPI1, PMM1, ADNP, ATPSCKMT, RBM48, MYOM3, AC087388.1, GABPB2, KY, FAM187A, EDRF1-DT, CCDC97, PDCD11, CCNB1, POLR2B, WDR11, AC090844.2, TRAPPC6B,
RNFT1, VIRMA-DT, CHRNA5, TOE1, PHF11, SNX16, KXD1, MYNN, ARHGEF1, KLK1, DDIT3, CGGBP1, SIRT2, ZFP62, PPP1CA, DUS2, MIR548AW, SYTL3, MBNL2, ATP6V1H, PI4KA, SLC39A9, SPIN3, ADO, ZNF813,
ATF6-DT, GADD45B, MRPL11, DRC9, MECOM, WASF1, AP1AR, ACBD3, ZNF778-DT, RNF40, MRPS16, AL133467.2, LOC122526780, ZNF738, GPR63, AHCYL2, ANXA2, CCND2, NPC2, PKIB, HOXA3, AC009961.1, CHST2, U2SURP-AS1, RECQL5,
UEVLD, CAPZA1, MIR4453HG, TMEM50B, UQCC1, ENSG00000158169, ENSG00000261242, CCDC24, DCAF16, WAC, TM2D2, MIR4512, ZNF320, LOC101929566, VPS72, OGT, NKAP, IKBKB-DT, LINC00910, ENSG00000256861, MRPS30, PUM3, AC074050.2, TRAPPC8, HDAC11-AS1,
CAP1P2, RPL26, ERVK3-1, CLASRP, RBM12B, SHKBP1, LOC124904478, RSU1, PTP4A2, GDF15, H2AC20, LOC646548, MORN4, RPAIN, G2E3-AS1, CDK11B, AP5Z1, LINC02762, PYURF, RPA3, SLC25A26, ENSG00000257897, ARHGAP25, TAOK3, CRIPT,
SNORD45C, KIF11, RRN3, ESR2, HMG20A, HSPA1A, ACLY, LCMT1, ENSG00000229388, PIM3, YES1, SREK1IP1, BIRC3, ADAMTS3, AC100835.1, POLRMT, AF129075.2, ZCCHC8, POLR1H, CARNMT1, USP20, EML6, AZIN1, GAB3, TERC,
FASTKD3, MXI1, MRPL48, PEMT, ZNF611, PPP1R37, FCGRT, ZNF177, C9orf43, GOSR1, ATP5F1C, TEAD4, TYW1B, IFT70A, RNF31, AP1G1, RMC1, IL20RB, TMEM41B, GIRGL, DDX3X, FBXL13, WDR44, ZNF41, CA8,
LOC124901449, PRKX, VPS13B, CUL9, HIF1AN, ZNF830, PRKCI, NCOA3, TCF25, PTPRA, LLPH-DT, MRPL20, TPRG1L, TTLL9, LSR, GSTM4, COMMD6, AL133551.1, BAIAP2, CHAC2, PDXK, LSM14A, ZNF430, ENSG00000271559, ADORA3,
PPP6R3, TUBGCP6, ZNF460, ZNF75D, ADIPOR2, TUSC2, USP21, RNF5, GAR1, RPL18A, ZNF286A, WDR4, LINC02739, HEPH, ZNF708, ENSG00000235790, TIMM23, AL118558.3, SH3BGRL, LNPEP, AC005540.1, ARL5B, CHCHD1, ENSG00000237643, UBB,
ICMT-DT, AFF4-DT, RNF121, CCDC80, RASSF7, RHBDL1, ENSG00000213904, ENSG00000267699, RNVU1-27, FAM168A, ZNF613, ID1, CELF2, ENSG00000196951, IVNS1ABP, VAPA, ACYP1, PLAG1, LAMTOR5-AS1, ENSG00000260018, TRIM11, ZNF79, RALY, MAP1B, EIPR1,
NKAPD1, ENSG00000240790, EFHB, ENSG00000283549, PPP2R1A, UCHL5, AC012306.2, ARRDC3, IL11RA, RGS19, ETFBKMT, UBE3B, WDCP, ACAD11, NOLC1, NUP43, EIF5B, FAM8A1, ZSWIM6, UBE2Z, KAT5, ENSG00000140650, AC068724.1, CHMP7, SCAMP2,
ATP5MF, RPA2, ELL, SCARB1, RPS10, RBM33-DT, NEDD8-MDP1, APH1A, ENSG00000237298, UBAC2, EFCAB7, USP47, RNF20, FAM204A, CLK2, TRAPPC2, H3C12, MEMO1, NAXE, TOM1L2, PMS2P3, PRKRIP1, AKAP3, WT1-AS, SERPINB1,
HSP90B1, AC090409.1, RNF213-AS1, NIP7, CCDC7, CSNK2B, CHURC1-FNTB, LOC105376944, THAP9-AS1, GRASLND, SWT1, SNUPN, ENSG00000260274, MCM3, SLC5A6, CNTRL, ZNF165, ZWINT, ENSG00000280671, ENSG00000260927, GNA15-DT, NAA35, ANKRD17-DT, HSD17B7, NIFK,
PHKG2, ARID4A, MRPL30, CRAT, SKP2, AUP1, ENSG00000181222, AC026202.2, CHUK, RNU5F-7P, PXN, RAP2B, RPRD2, ENSG00000283023, FASTKD4, NUMA1, HRC, KEL, FOSB, VPS50, CSNK1D, ZSWIM3, LEKR1, AKAP1, EPRS1,
ZNF875, FDFT1, FNDC11, TAF11, DBNL, KIF15, CERS6, KLF16, BOD1L1, VMP1, AP001267.2, NMD3, ENSG00000273004, SNRPA, TFIP11-DT, STARD4-AS1, SLC7A7, RTEL1-TNFRSF6B, KRABD2, C19orf81, MRPS30-DT, MCRS1, SLC29A2, ENSG00000224897, KDM5C,
MTRF1L, RBL1, RNU6-1055P, ZNF419, ZNF225-AS1, GOLIM4, SYCE3, FANCD2, RFX3, BTF3L4, IST1, SPNS1, BTBD10, GTF3C1, ENSG00000267191, ENSG00000233396, TRIM56, MRPS33, PAQR4, TRMT10B, ILF2, PES1, MATCAP2, CETN3-AS1, ZNF530,
ENSG00000269921, XAB2, RPL36A, BRIX1, CDIN1, ENSG00000231304, AC027307.3, TMX2, DNLZ, MYO18A, ZMAT3, ZNF84, FLVCR1-DT, SEC61G, AC103808.3, SETMAR, PARP11, LMBRD2, TMEM175, ZNF696, FAM174A-DT, KARS1, BIRC6, RNVU1-4, TMEM101,
TUBGCP4, AC008572.1, KLHL20, LAPTM4B, CNOT1, RNU6-992P, RMDN1, ZDHHC5, FAHD1, RAB14, SLC31A1, ENSG00000226912, GBA1, ENSG00000227036, RPRD1B, UTP6, KLHDC3, FLAD1, HCFC1R1, DANCR, NFYC, C15orf40, WDR5B, CENPQ, FAM234A,
CNPPD1, WDR53, MIR6853, STARD6, SENP2, ZNF232, TSFM, GIN1, SHPK, HNRNPH3, EPCIP-AS1, PPP1R7, LMNB1, RNF216P1, STK25, AC104662.2, ARL6IP1, ENSG00000280440, ENSG00000268790, PIK3R2, ZNF526, ACTL6A, EIF3A, IFITM2, ENSG00000269646,
CAPG, TTC31, LOXL1-AS1, RPS26, HSCB, CEP192, MTX3, RAD54L, ZNF790, C1orf74, ZNF66, GNL3, ASH1L-AS1, ABCA15P, CCN1, PTDSS2, SRSF8, FBXL17, ENSG00000272146, SAV1, HMGXB3, INTS9, URAHP, RBM27-POU4F3, ZNF202,
IPO4, USPL1, MOSPD3, MYL6B-AS1, IRF2BP1, KIF20A, ENSG00000258465, ZNF551, DCDC1, ATG13, PROS1, TM2D3, NELFE, AC106028.2, AKAP17A, SUMO1, DAGLB, ACIN1, PTGR3, HSPE1-MOB4, ZNF850-DT, SAGE1, GOPC, RNA5SP283, ODR4,
PPP1R15B, PLEKHM3, ZZEF1, PROX1-AS1, PFKP, GOLGA3, ENSG00000228175, NUCB1, NDUFV3, ENSG00000256100, ENSG00000255439, AC064836.3, SIRT3, RNASEK-C17orf49, LDB1, PATZ1, ENSG00000246560, CKS2, KIF14, CHMP3, PARAIL, BATF2, NABP2, ZNF808, RNU11,
RAD51, SNORA16A, DCAF11, HELB, USP53, WRNIP1, TRAPPC1, TEPSIN, ZSCAN25, NUBP1, ENSG00000225850, ENSG00000139323, WASHC4, PBRM1, ZSCAN16-AS1, NLRP7, KIF2C, MRPL44, FSD1, ENSG00000281039, ENSG00000267676, DHX37, LINC01128, YIPF4, PRXL2B,
OSER1-DT, NLRP4, CSNK1G1, PPP3CB, COX7C, DNTTIP1, RAB33B-AS1, PARN, NDUFAF3, ME2, MIR3913-1, PDGFB, GCDH, CSTF2T, ADGRB2, ENSG00000272994, OCIAD1, CDKN2D, TRIP6, PIP4P1, DPM2, TMEM14B-DT, CLDND1, KIF4A, SLC25A24,
GCC1, ENSG00000225513, ANGPT1, REDIC1, COQ8B, ZSCAN30, SP110, LINC00879, CCT7, PRDX5, ENSG00000250938, MIR4515, ZNF740, CDC25B, TMEM205, TPRN, SF3B1, LPIN3, NXF1, GMEB1, CCNH, ZNF252P-AS1, ATG4B, PLA2G4E-AS1, INTS11,
TAF2, SNAPC5, AC080013.5, PDCD2, H2BC15, BABAM1, MIR548Z, PPP1R11, CCNT1, CYRIB, CFAP418, FBXL18, TBC1D8, AAK1, ZSCAN21, UBE2N, POLR3C, ZNF524, CDIPTOSP, SSR3, BICRAL, CSPP1, ZC2HC1C, AC008735.2, TMEM132D-AS1,
NFS1, WWOX, ZNF609, AL445645.1, PRPF31, RAB8A, RAB3IL1, CARF, AC018761.2, CCDC159, LRWD1, ZNF484, TAB3, MTFR1L, PRR14, SCAND1, SLU7, GTF3C6, DTD1, SPC25, FXR1, BUD13, CFAP61, AC008443.3, G3BP1,
ACO2, NBPF25P, HDAC10, JPT1, LMNB2, CCT4, ADPGK, AC112220.2, MRPS10, TPM3, NDUFS4, PRKRA, HSP90AA1, RRAGA, NPM1, TSKU, MTMR9, RCAN1, ZC3HC1, DENND4B, AKAP9, TMED7, RBCK1, C3AR1, ENSG00000256566,
CBX5, MNMIP1, SSNA1, PSMD7, RIDA, LSG1, YIPF7, UQCRQ, C6orf89, ATG3, LINC02166, RMND1, EIF2A, PROSER1, SHLD2, EHD4, PEX13, PAWR, CDK5RAP3, QRSL1, NME7, TAF13, AC007881.3, ZNF589, STX6,
RPS15, ADGRL1-AS1, PTBP1, BIN3, AC022007.1, TAB1, POLR2J2, ZNF155, FAM50B, MAGEB2, KHDC4, CLTC, ENSG00000264066, STOML1, RPL26L1, ZNF436, VIM, PPIP5K2, CFAP57, FTX, TRAFD1, MRNIP, ENSG00000271538, PPT1, ENSG00000225055,
CCNL1, ENSG00000263934, BOP1, SAT1, SF3B5, RXFP4, TMEM234, AC051619.6, PDF, TXNL4B, CEP104, ADPRS, ENSG00000237054, ENSG00000267340, ADGRE3, LOC124904963, AL138831.1, ZNF550, UMAD1, ENSG00000279539, SNX17, ZBED11, LRSAM1, SET, TMEM183A,
IL18RAP, BUB1, EIF4A2, ZNF587, KIN, ENSG00000255663, ATF6B, C14orf93, TMEM94, HPF1, RNPEP, SNORD3J, ENSG00000255139, METTL15, POLL, PRMT9, DESI2, PTDSS1, TWF1, BMS1, TBPL1, LSM10, ZNF765, ACTG1, SLC44A1,
ELAC2, MCM4, DNAJB6, CKAP5, RINT1, CNOT2, PDE11A, CES2, GPATCH8, SLX4, KANSL1, CYLD, NDUFA13, BMERB1, DROSHA, AKIRIN2, IKBKE, MTR, ENSG00000234426, ENSG00000186448, C3orf38, TRAF3IP2-AS1, PSME2, DCTN6, SMG7,
ENSG00000231160, FNBP1, EOLA2, RAD51C, ENSG00000259467, GPN2, SLC3A2, ATP5F1D, TRIM61, CHMP2A, ENSG00000279306, SNORD26, SEC23B, ENSG00000246250, COPS2, HSPA1L, LOC105274304, NSUN3, RNU6ATAC32P, TRIM25, PIGF, COXFA4, SNRPD2, SMG1, HMMR,
ZC3H7A, UFD1, BDNF-AS, FASTK, NBPF12, SLC12A6, BLM, SNORD42B, ENSG00000279901, HTATSF1, NUP155, TTBK2, COX15, AK2, JMJD8, OR51B5, KDM4C, LARS2, MEGF8, TTC33, LIN54, RPF1, MAPKBP1, TRIP10, PRAME-AS,
TAF1A-AS1, SLC39A11, ADSL, CDK17, ACTN3, ENSG00000227540, TMEM238, ADCY7, CAPN10, UBE2I, ENSG00000224043, CLPP, SGF29, ETAA1, TRIM58, FAM174A, MCTS2, ZDHHC13, MSTO1, MIR3143, IFT43, XPO6, CYB5B, ZNF730, PEX19,
ATF6, AC010487.3, SMARCE1, BANP, TDP1, SNTB2, CCNL2, SNORD54, ZC3H10, RNU7-27P, RIC8B, SLC20A2, BUB3, FOXO4, ATP7A, DNAJB1, CCDC150, OGFOD1, DBF4, ZNF665, PRADC1, GPR35, AGBL2, SLC38A7, SNORA26,
NUF2, RPL30, RNGTT, GTF2E1, ENSG00000272752, ZNF836, APIP, ENSG00000259560, DOK4, CHMP1A, CWC22, PLEKHA8, LINC02577, ZBTB41, AL049780.2, LINC02882, HUS1, AL359711.2, SP140L, ACTR6, GOSR2, RPL24, USP8, PLSCR1, CDHR3,
GPR155, RGS5, MAN2B2, LINC01448, DDX23, ESD, ITPA, EIF3K, SELENBP1, HDAC4-AS1, CCP110, ZNF572, ZNF714, UGP2, RMDN3, CDNF, GTF2H1, EIF4G2, UMPS, DEDD, FH, PPIH, EBLN3P, SLC38A1, AL596094.1,
RNU6-919P, KCTD9, SGMS1, VAMP8, USP28, CSTPP1, IQGAP3, ZNF329, KMT2B, ZBTB14, ZNF470, LINC01300, TAB2, STAM2, VPS8, PLEKHM1P1, PPME1, RXRB, ENSG00000181135, EIF4E, RYK, C5orf22, NOL6, RERE, ZNF56P
